GO term: spermatid nucleus elongation
Species: Drosophila melanogaster
Database: Gene Ontology annotations
Description: The change in shape of the spermatid nucleus from a spherical structure to an elongated organelle, during the latter part of spermatid differentiation.
Identifier: GO:0007290
Synonyms: spermatid nuclear elongation
Parent terms: is a nucleus organization; part of spermatid nucleus differentiation
Aspect: biological process
Evidence codes: IMP mutant phenotype; NAS non-traceable author statement

Genes annotated directly (11):
- scat (scattered): involved in, IMP PMID:27481842
- ctp (cut up): involved in, IMP PMID:15829565
- Cog1 (Component of oligomeric golgi complex 1): involved in, NAS PMID:31381138
- Prosalpha6T (Proteasome alpha6 subunit, Testis-specific): involved in, IMP PMID:17728345
- Cog3 (Component of oligomeric golgi complex 3): involved in, NAS PMID:31381138
- Cog8 (Component of oligomeric golgi complex 8): involved in, NAS PMID:31381138
- Cog6 (Component of oligomeric golgi complex 6): involved in, NAS PMID:31381138
- fws (four way stop): involved in, IMP PMID:12529436; IMP PMID:27481842; NAS PMID:31381138
- Cog4 (Component of oligomeric golgi complex 4): involved in, NAS PMID:31381138
- Cog7 (Component of oligomeric golgi complex 7): involved in, NAS PMID:31381138
- Cog2 (Component of oligomeric golgi complex 2): involved in, NAS PMID:31381138

Complexes and other annotated entities (1):
- COG tethering complex: involved in, NAS PMID:31381138
